Spleen Female 40-49
Homo sapiens, Enrichr library GTEx Tissues V8 2023

Set type: genes expressed above or below average in a tissue or tissue sample
Resource: https://gtexportal.org/home/

Up-regulated or higher (100):
- ABI3 (ABI family member 3)
- ACKR5 (atypical chemokine receptor 5)
- ANXA2R (annexin A2 receptor)
- BANK1 (B cell scaffold protein with ankyrin repeats 1)
- BLK (BLK proto-oncogene, Src family tyrosine kinase)
- BTN3A1 (butyrophilin subfamily 3 member A1)
- C1QA (complement C1q A chain)
- C1QB (complement C1q B chain)
- C1QC (complement C1q C chain)
- CABP4 (calcium binding protein 4)
- CARD9 (caspase recruitment domain family member 9)
- CCL14 (C-C motif chemokine ligand 14)
- CCL24 (C-C motif chemokine ligand 24)
- CCM2L (CCM2 like scaffold protein)
- CD163L1 (CD163 molecule like 1)
- CD180 (CD180 molecule)
- CD19 (CD19 molecule)
- CD1C (CD1c molecule)
- CD1D (CD1d molecule)
- CD22 (CD22 molecule)
- CD33 (CD33 molecule)
- CD4 (CD4 molecule)
- CD5L (CD5 molecule like)
- CD72 (CD72 molecule)
- CD79B (CD79b molecule)
- CD8A (CD8 subunit alpha)
- CDCP2 (CUB domain containing protein 2)
- CERKL (CERK like autophagy regulator)
- CNR2 (cannabinoid receptor 2)
- CR2 (complement C3d receptor 2)
- CRIPTO (cripto, EGF-CFC family member)
- CSF1R (colony stimulating factor 1 receptor)
- CXCL13 (C-X-C motif chemokine ligand 13)
- CXCL6 (C-X-C motif chemokine ligand 6)
- CXCR5 (C-X-C motif chemokine receptor 5)
- DNASE1L3 (deoxyribonuclease 1L3)
- EMID1 (EMI domain containing 1)
- EXOC3L1 (exocyst complex component 3 like 1)
- FAM9C (family with sequence similarity 9 member C)
- FCGR3A (Fc gamma receptor IIIa)
- FCMR (Fc mu receptor)
- FCRL1 (Fc receptor like 1)
- FCRL2 (Fc receptor like 2)
- FCRL3 (Fc receptor like 3)
- FCRL5 (Fc receptor like 5)
- FGD2 (FYVE, RhoGEF and PH domain containing 2)
- FHOD1 (formin homology 2 domain containing 1)
- FLI1 (Fli-1 proto-oncogene, ETS transcription factor)
- GDPD2 (glycerophosphodiester phosphodiesterase domain containing 2)
- GDPD5 (glycerophosphodiester phosphodiesterase domain containing 5)
- GIMAP1 (GTPase, IMAP family member 1)
- GRAP (GRB2 related adaptor protein)
- HLA-DOB (major histocompatibility complex, class II, DO beta)
- HMOX1 (heme oxygenase 1)
- HYAL1 (hyaluronidase 1)
- HYAL2 (hyaluronidase 2)
- IL10RA (interleukin 10 receptor subunit alpha)
- IL24 (interleukin 24)
- IRF8 (interferon regulatory factor 8)
- ITGAD (integrin subunit alpha D)
- LILRA4 (leukocyte immunoglobulin like receptor A4)
- LILRB1 (leukocyte immunoglobulin like receptor B1)
- LILRB5 (leukocyte immunoglobulin like receptor B5)
- LIPA (lipase A, lysosomal acid type)
- LRTM1 (leucine rich repeat transmembrane protein 1)
- LTB (lymphotoxin beta)
- MFNG (MFNG O-fucosylpeptide 3-beta-N-acetylglucosaminyltransferase)
- MPEG1 (macrophage expressed 1)
- MS4A7 (membrane spanning 4-domains A7)
- MZB1 (marginal zone B and B1 cell specific protein)
- NLRC3 (NLR family CARD domain containing 3)
- NOS3 (nitric oxide synthase 3)
- NOX5 (NADPH oxidase 5)
- NR5A1 (nuclear receptor subfamily 5 group A member 1)
- NTN4 (netrin 4)
- OR5AK2 (olfactory receptor family 5 subfamily AK member 2)
- OR9G4 (olfactory receptor family 9 subfamily G member 4)
- P2RX5 (purinergic receptor P2X 5)
- P2RY6 (pyrimidinergic receptor P2Y6)
- PARP15 (poly(ADP-ribose) polymerase family member 15)
- PDE2A (phosphodiesterase 2A)
- PDE6G (phosphodiesterase 6G)
- PLA2G2D (phospholipase A2 group IID)
- PLA2G7 (phospholipase A2 group VII)
- PSTPIP2 (proline-serine-threonine phosphatase interacting protein 2)
- RENBP (renin binding protein)
- SIGLEC12 (sialic acid binding Ig like lectin 12)
- SPIC (Spi-C transcription factor)
- STAB1 (stabilin 1)
- STAB2 (stabilin 2)
- TAS1R3 (taste 1 receptor member 3)
- TLX1 (T cell leukemia homeobox 1)
- TMC8 (transmembrane channel like 8)
- TMEM156 (transmembrane protein 156)
- TMEM26 (transmembrane protein 26)
- TNFRSF13C (TNF receptor superfamily member 13C)
- TRAPPC3L (trafficking protein particle complex subunit 3L)
- TTC24 (tetratricopeptide repeat domain 24)
- UNC93B1 (unc-93B1 regulator of TLR signaling)
- VCAM1 (vascular cell adhesion molecule 1)
